response to nematode
Arabidopsis thaliana, Gene Ontology annotations

Any process that results in a change in state or activity of a cell or an organism (in terms of movement, secretion, enzyme production, gene expression, etc.) as a result of a stimulus from a nematode.

Identifier: GO:0009624
Synonyms: response to nematodes
Parent terms: is a response to other organism
Aspect: biological process
Evidence codes: HEP high-throughput expression pattern; IDA direct assay; IEA electronic annotation; IEP expression pattern; IMP mutant phenotype

Genes annotated directly (91):
- AT3G12100 (Cation efflux family protein): acts upstream of or within, HEP PMID:16478044
- GLR2.4 (glutamate receptor 2.4): acts upstream of or within, HEP PMID:16478044
- CAX3 (cation exchanger 3): acts upstream of or within, HEP PMID:16478044
- CAT6 (cationic amino acid transporter 6): acts upstream of or within, IEP PMID:17052324
- ABCF5 (general control non-repressible 5): acts upstream of or within, HEP PMID:16478044
- PLE (Microtubule associated protein (MAP65/ASE1) family protein): acts upstream of or within, IMP PMID:18263774 | involved in, IMP PMID:18263774
- AT5G52450 (MATE efflux family protein): acts upstream of or within, HEP PMID:16478044
- CNBT1 (cyclic nucleotide-binding transporter 1): acts upstream of or within, HEP PMID:16478044
- AT1G21835 (Plant thionin family protein): acts upstream of or within, IEP PMID:31082659
- AAP1 (amino acid permease 1): acts upstream of or within, HEP PMID:16478044
- ABCC4 (multidrug resistance-associated protein 4): acts upstream of or within, HEP PMID:16478044
- ERF-1 (ethylene responsive element binding factor 1): acts upstream of or within, IEP PMID:30160354
- SUC1 (sucrose-proton symporter 1): acts upstream of or within, HEP PMID:16478044
- AT4G32460 (choice-of-anchor C domain protein, putative (Protein of unknown function, DUF642)): involved in, IEP (occurs in PO:0009005) PMID:29238286
- STP12 (sugar transporter protein 12): acts upstream of or within, IEP PMID:19487386
- GCP4 (GAMMA-TUBULIN COMPLEX PROTEIN 4): involved in, IDA PMID:22144887
- ACA4: acts upstream of or within, HEP PMID:16478044
- AT5G38030 (MATE efflux family protein): acts upstream of or within, HEP PMID:16478044
- IRT3 (iron regulated transporter 3): acts upstream of or within, HEP PMID:16478044
- AT3G51870 (Mitochondrial substrate carrier family protein): acts upstream of or within, HEP PMID:16478044
- PHT4;1 (phosphate transporter 4;1): acts upstream of or within, HEP PMID:16478044
- TCP9 (TCP family transcription factor): involved in, IEP PMID:36181710
- SFP1 (Major facilitator superfamily protein): acts upstream of or within, HEP PMID:16478044
- DiT1 (dicarboxylate transporter 1): acts upstream of or within, HEP PMID:16478044
- WRKY23 (WRKY DNA-binding protein 23): acts upstream of or within, IEP PMID:18599655
- AMT2 (ammonium transporter 2): acts upstream of or within, HEP PMID:16478044
- AT4G24100 (Protein kinase superfamily protein): involved in, IDA PMID:41812325
- RPE (D-ribulose-5-phosphate-3-epimerase): acts upstream of or within, IMP PMID:9843485
- AT4G24780 (Pectin lyase-like superfamily protein): acts upstream of or within, IMP PMID:24905398
- HIPP27 (Heavy metal transport/detoxification superfamily protein): involved in, IDA PMID:37563544
- YSL3 (YELLOW STRIPE like 3): acts upstream of or within, HEP PMID:16478044
- AMT1;2 (ammonium transporter 1;2): acts upstream of or within, HEP PMID:16478044
- SEU (SEUSS transcriptional co-regulator): involved in, IEP PMID:18390806
- ABCG6 (ABC-2 type transporter family protein): acts upstream of or within, HEP PMID:16478044
- NRT1:2 (nitrate transporter 1:2): acts upstream of or within, HEP PMID:16478044
- RCP1 (root cap 1 (RCP1)): acts upstream of or within, IEP PMID:19487386
- AT1G08350 (Endomembrane protein 70 protein family): involved in, IEP PMID:11277426
- AUX1 (Transmembrane amino acid transporter family protein): acts upstream of or within, HEP PMID:16478044
- AT2G41800 (imidazolonepropionase (Protein of unknown function, DUF642)): involved in, IEP (occurs in PO:0009005) PMID:29238286
- ZIF1 (zinc induced facilitator 1): acts upstream of or within, HEP PMID:16478044
- TUBG1 (gamma-tubulin): involved in, IDA PMID:22144887; IEA
- LUH (LEUNIG-like protein): involved in, IEP PMID:18390806
- GRF3: acts upstream of or within, IEP PMID:22419826
- LUG (transcriptional corepressor LEUNIG): involved in, IEP PMID:18390806
- KAT3 (potassium channel protein): acts upstream of or within, HEP PMID:16478044
- ABCB1 (ATP binding cassette subfamily B1): acts upstream of or within, HEP PMID:16478044
- SYP132 (syntaxin of plants 132): involved in, IDA PMID:41812325
- AT3G27400 (Pectin lyase-like superfamily protein): acts upstream of or within, IMP PMID:24905398
- AT1G34860 (Plant thionin family protein): acts upstream of or within, IEP PMID:31082659
- NOI (RPM1-interacting protein 4 (RIN4) family protein): involved in, IEP PMID:11277426
- PIP2E (plasma membrane intrinsic protein 2E): acts upstream of or within, HEP PMID:16478044
- AT1G76670 (Nucleotide-sugar transporter family protein): acts upstream of or within, HEP PMID:16478044
- ACA8: acts upstream of or within, HEP PMID:16478044
- AT3G45680 (Major facilitator superfamily protein): acts upstream of or within, HEP PMID:16478044
- EDS5 (MATE efflux family protein): acts upstream of or within, HEP PMID:16478044
- LAX2 (uncharacterized protein): acts upstream of or within, HEP PMID:16478044
- GPT2 (glucose-6-phosphate/phosphate translocator 2): acts upstream of or within, IEP PMID:19487386
- TMT1 (tonoplast monosaccharide transporter1): acts upstream of or within, HEP PMID:16478044
- ABCG1 (ABC-2 type transporter family protein): acts upstream of or within, HEP PMID:16478044
- AT5G38378 (Plant thionin family protein): acts upstream of or within, IDA PMID:31082659
- PHT4;6 (phosphate transporter 4;6): acts upstream of or within, HEP PMID:16478044
- AT1G25275 (thionin-like protein): acts upstream of or within, IDA PMID:31082659
- AT1G59740 (Major facilitator superfamily protein): acts upstream of or within, HEP PMID:16478044
- GH9A3 (glycosyl hydrolase 9A3): acts upstream of or within, IEP PMID:18069944
- NRAMP4 (natural resistance associated macrophage protein 4): acts upstream of or within, HEP PMID:16478044
- KTI1 (kunitz trypsin inhibitor 1): involved in, IEP PMID:16236154
- GRF1: acts upstream of or within, IEP PMID:22419826
- AT1G12665 (thionin-like protein): acts upstream of or within, IEP PMID:31082659
- PUP10 (purine permease 10): acts upstream of or within, HEP PMID:16478044
- WNK5 (with no lysine (K) kinase 5): involved in, IDA PMID:41812325
- ZF14 (MATE efflux family protein): acts upstream of or within, HEP PMID:16478044
- SAG20 (senescence associated gene 20): involved in, IEP PMID:20003167
- AT5G14940 (Major facilitator superfamily protein): acts upstream of or within, HEP PMID:16478044
- ZIFL2 (zinc induced facilitator-like 2): acts upstream of or within, HEP PMID:16478044
- AT1G72140 (Major facilitator superfamily protein): acts upstream of or within, HEP PMID:16478044
- ANT1 (aromatic and neutral transporter 1): acts upstream of or within, HEP PMID:16478044
- GPT1 (glucose 6-phosphate/phosphate translocator 1): acts upstream of or within, HEP PMID:16478044
- AT1G35035 (Plant thionin family protein): acts upstream of or within, IDA PMID:31082659
- GCP2 (gamma-tubulin complex protein 2): involved in, IDA PMID:22144887; IEA
- VGT1 (vacuolar glucose transporter 1): acts upstream of or within, HEP PMID:16478044
- PME3 (pectin methylesterase 3): acts upstream of or within, IMP PMID:19001564
- ERF6 (ethylene responsive element binding factor 6): acts upstream of or within, IEP PMID:30160354
- ZIP6 (ZIP metal ion transporter family): acts upstream of or within, HEP PMID:16478044
- DIT2.1 (dicarboxylate transport 2.1): acts upstream of or within, HEP PMID:16478044
- At17.1 (plastid movement impaired protein): acts upstream of or within, IEP PMID:20565617
- AT5G46040 (Major facilitator superfamily protein): acts upstream of or within, HEP PMID:16478044
- AT3G22600 (Bifunctional inhibitor/lipid-transfer protein/seed storage 2S albumin superfamily protein): acts upstream of or within, IDA PMID:32150834
- ABCC9 (multidrug resistance-associated protein 9): acts upstream of or within, HEP PMID:16478044
- CEL2 (cellulase 2): acts upstream of or within, IEP PMID:18069944
- AT2G40460 (Major facilitator superfamily protein): acts upstream of or within, HEP PMID:16478044
- SPC98 (spindle pole body component 98): involved in, IDA PMID:22144887
